Organism: Homo sapiens
Source: DGIdb

Targets (4):
- AVPR1A (arginine vasopressin receptor 1A): inhibitor; ChEMBL, GuideToPharmacology, TTD
- AVPR2 (arginine vasopressin receptor 2): inhibitor; GuideToPharmacology
- HTR2B (5-hydroxytryptamine receptor 2B): inhibitor; GuideToPharmacology
- OXTR (oxytocin receptor): inhibitor; GuideToPharmacology

Compound: BALOVAPTAN
